# glutathione synthetase deficiency

Organism: Caenorhabditis elegans
Source: Alliance of Genome Resources disease annotations
Evidence codes: IEA electronic annotation

An amino acid metabolic disorder characterized by the lack of glutathione production.

Associated genes (1):
- gss-1 (Glutathione synthetase): implicated via orthology, IEA based on GSS (Hsa)

Identifier: DOID:0080699
Synonyms: deficiency of glutathione synthase; deficiency of glutathione synthetase; GSSD; INHERITED GLUTATHIONE SYNTHETASE DEFICIENCY; pyroglutamic acidemia; pyroglutamic aciduria
Parent terms: is a amino acid metabolic disorder
Child terms with annotated genes: glutathione synthetase deficiency with 5-oxoprolinuria (1); congenital nonspherocytic hemolytic anemia 6 (1)
